Organism: Homo sapiens
Source: ChEA3 tissue library, lung
Content: genes co-expressed with the factor in samples of this tissue

Co-expressed genes (300):
ADCY2 ZNF765 CCT6B RPP14 ADAM3A PDE6A RAD51D OPRM1 DZANK1 MYO15A ZNF280D RP11-586D19.1 ACOT11 CYB5R5 INTU INO80C SPATA6L OPHN1 NOPCHAP1 ADAM32 ERVW-1 MTRFR CCDC122 ACSM2A HINFP
C12orf60 CFAP69 AP002962.1 NXNL2 SHPRH ZNF713 FRK CYP46A1 ART4 CFAP92 ATP9B FAM228B FBXO15 CCDC169 KCNB1 ZNF471 MYLK3 ZNF891 TRPM3 FAM241A CCDC144A RP11-9J18.1 FSIP2 FLG2 SFXN2
CLN5 C4BPB CROCCP3 ZC3H11D ZNF37BP NANOG EFCAB3 ZNF670-ZNF695 HELB PGBD2 RP11-169L17.3 MPV17L ODF2L TPH2 APOL4 IGFL4 CYB5R4 CCDC125 KPNA5 POTEC CCDC30 ASPA TBC1D32 WDPCP PCDHA4
EYS ZSCAN30 RP11-484L7.2 FAM221A SPTLC3 DDHD1 MIPOL1 B4GALNT2 SULT1B1 RHEX RP11-307A17.2 ZNF493 KIAA1328 ASB3 TMEM212 FAM47E NEDD4 CAPS2 HTN1 HTRA4 MED9 RP11-47I22.4 ZNF519 GPR155 LCLAT1
NFX1 GADL1 UNC80 TECRL AL023806.1 DYNAP RPAP2 TEX35 RP11-536C10.3 RP11-749H20.3 ZNF426 EPPIN RDH16 SNTG1 PARP15 REV3L ADAMTSL3 KCNMB1 SPIRE2 HYKK SLC22A25 ALG11 TSSC2 ABCC9 TEX9
STK33 TIGD1 CHP2 SERPINA10 AC008072.1 CYSLTR1 SLC24A2 NEGR1 ANKRD20A3P DELEC1 CCDC144BP PGM5P2 ALPK1 FNTA LINC02898 SRD5A1 TTC34 RPS6KA5 TCAF2 SHC4 ORC4 SHISA9 RP11-308D16.2 TMEM45A MYORG
TMEM182 CYP3A5 FTO ZNF562 ADH4 LDHAL6CP BLOC1S6 WTIP CRYBB2P1 TBCK ATP10B ZNF445 ZNF780A RASEF SCART1 MAB21L3 PUS7L FGF13 PATE4 GLIPR1L2 CECR7 CFAP54 CACNB4 L2HGDH STK3
NDST3 RP11-153I24.5 EFCAB6 C4orf36 GSG1 RP1-76C18.1 ARL17B TBC1D8B HTN3 ZNF480 SLC35E3 ZNF675 CAMK2A LRRTM4 ZNF766 RP11-74M13.4 ATXN3 PLEKHD1 MCF2L2 UTS2B TMC2 ZNF429 RP11-10O17.1 KIR3DX1 RGMA
ANKRD20A8P HLA-L KSR2 SCAND2P DPY19L2P2 RP11-153M7.3 ZNF506 ABCA9 RP11-402K9.1 FBXL20 C2CD3 RP11-526A4.1 CTD-2554C21.2 PPIP5K2 CTC-543D15.1 NIBAN3 C15orf40 FRRS1L ABRAXAS1 AKR1B15 SZT2 PCMTD1 ZKSCAN3 RYR3 ZDHHC15
POFUT3 FAM221B EPB41L4A AGO3 TTC7B MGAT4C XKR9 AC073333.1 C8orf34 RAB6D ANKLE1 MORC4 ZNF788P HERC2P8 USP33 REDIC1 CA5A ZNF621 RP11-646I6.3 AC008132.13 RILPL1 HERC2P5 OR4A14P KATNAL2 SLC38A9
RP5-1063M23.3 METTL21A MOG FBXL12 TCTN1 CES3 MROH7 PRND ASTN2 FIMP1 GALR1 GYG2P1 FGGY RP11-467I20.3 ACSF3 SLC2A5 DNAJC8P1 SFT2D2 SLC14A2 RP11-203I2.2 SPP2 CCDC90B ACCS BBS5 KLHL33
GNRHR2 ZNF829 SPINK9 RP5-1000K24.2 CT476828.21 CT476828.5 REXO1L1P RSPH3 SLCO1A2 DNM1P51 COL28A1 SEC14L6 CHST12 SKINT1L CEP43 PKD1L2 PACRGL ZNF793 ZNF124 GUSBP2 TOGARAM2 MTO1 SOX6 CPN2 KIF6

Transcription factor: POU5F2 (POU domain class 5, transcription factor 2)
